Organism: Schizosaccharomyces pombe
Source: Gene Ontology annotations
Aspect: molecular function
Evidence codes: EXP inferred from experiment; IBA biological aspect of ancestor; IDA direct assay; IEA electronic annotation; IGI genetic interaction; ISO sequence orthology; ISS sequence or structural similarity; NAS non-traceable author statement

Genes annotated directly (30):
- cdc23 (MCM-associated protein Mcm10): enables, IDA PMID:16720577; IDA (part of mating-type locus imprinting) PMID:30759238
- ker1: contributes to, IDA PMID:33536435
- nuc1: contributes to, IDA PMID:33536435; IBA | enables, IEA
- pol4: enables, IDA PMID:16120966
- rpa12: contributes to, IDA PMID:33536435; IBA | enables, IEA
- rpa2: contributes to, IDA PMID:33536435; IBA | enables, IEA
- rpa34: contributes to, ISS
- rpa43: contributes to, IDA PMID:33536435
- rpb1: contributes to, EXP (part of transcription by RNA polymerase II) PMID:9325316; IBA | enables, IEA
- rpb10: contributes to, IDA PMID:33536435; IGI with SGD:S000005736 PMID:9157844; IBA | enables, IEA
- rpb11: contributes to, EXP (part of transcription by RNA polymerase II) PMID:9325316; IBA | enables, IEA
- rpb2: contributes to, IGI with UniProtKB:P08518 PMID:8441660; EXP (part of transcription by RNA polymerase II) PMID:9325316; IBA | enables, IEA
- rpb3: contributes to, EXP (part of transcription by RNA polymerase II) PMID:9325316; IBA | enables, IEA
- rpb4: contributes to, IDA PMID:10523639
- rpb5: contributes to, IGI with SGD:S000000358 PMID:10653691; IDA PMID:33536435; IBA | enables, IEA
- rpb6: contributes to, IDA PMID:33536435; IGI with SGD:S000006391 PMID:8088549; IBA | enables, IEA
- rpb8: contributes to, IDA PMID:33536435; IBA | enables, IEA
- rpc10: contributes to, IDA PMID:33536435; IGI with SGD:S000001185 PMID:9290054; IBA | enables, IEA
- rpc17: enables, IGI with SGD:S000003548 PMID:16877568
- rpc19: contributes to, IGI with SGD:S000005057 PMID:10079952; IDA PMID:33536435; IBA | enables, IEA
- rpc25: contributes to, ISO | enables, IEA
- rpc31: enables, ISO
- rpc34: enables, ISO
- rpc37: enables, ISO
- rpc40: contributes to, IGI with SGD:S000006314 PMID:10628857; IDA PMID:33536435; IBA | enables, IEA
- rpc53: contributes to, ISO
- rpc82: contributes to, ISO
- rpo41: enables, EXP PMID:21357609; IEA; IBA
- spp1 (DNA primase catalytic subunit Spp1): enables, IEA; IBA
- spp2 (DNA primase large subunit Spp2): contributes to, ISO

Genes annotated directly: contributes to, IBA | enables, IEA (4):
rpb9 rpc2 rpc11 rpc1

Complexes and other annotated entities (5):
- DNA ligase IV complex: enables, NAS PMID:24847916
- DNA polymerase alpha:primase complex: enables, IDA PMID:14766746
- DNA-directed RNA polymerase I complex: enables, IDA PMID:33536435
- DNA-directed RNA polymerase II complex: enables, NAS PMID:19458260
- DNA-directed RNA polymerase III complex: enables, NAS PMID:16877568

GO term: DNA-directed RNA polymerase activity
Catalysis of the reaction: nucleoside triphosphate + RNA(n) = diphosphate + RNA(n+1). Utilizes a DNA template, i.e. the catalysis of DNA-template-directed extension of the 3'-end of an RNA strand by one nucleotide at a time. Can initiate a chain 'de novo'.
Identifier: GO:0003899
Parent terms: is a 5'-3' RNA polymerase activity
